multiple synostoses syndrome 3
Homo sapiens, Rat Genome Database disease ontology annotations

A multiple synostoses syndrome that is characterized by multiple joint fusions, usually commencing in the hands, conductive deafness, and characteristic facial features, including a broad, tubular-shaped nose and a thin upper vermilion and that has material basis in heterozygous mutation in the FGF9 gene on chromosome 13q12.

Identifier: DOID:0081319
Synonyms: FGF9-RELATED CONDITION; SYNS3
Parent terms: is a multiple synostoses syndrome
Evidence codes: EXP inferred from experiment; IAGP association of genotype and phenotype

Genes annotated directly (1):
- FGF9 (fibroblast growth factor 9): EXP from CTD; IAGP from ClinVar; IAGP from OMIM; 3 more
